positive regulation of gene expression
Saccharomyces cerevisiae S288C, Gene Ontology annotations

Any process that increases the frequency, rate or extent of gene expression. Gene expression is the process in which a gene's coding sequence is converted into a mature gene product (protein or RNA).

Identifier: GO:0010628
Parent terms: is a regulation of gene expression; is a positive regulation of macromolecule biosynthetic process
Regulates: positively regulates gene expression
Child terms with annotated genes: negative regulation of heterochromatin formation (14); transcription antitermination (3); positive regulation of RNA splicing (5); positive regulation of translation (58); positive regulation of gene expression, epigenetic (7); negative regulation of mRNA catabolic process (10); positive regulation of protein maturation (3); positive regulation of tRNA processing (1)
Aspect: biological process
Evidence codes: IEA electronic annotation; IMP mutant phenotype

Genes annotated directly (3):
- BCK2 (Bck2p): involved in, IMP PMID:19158491
- SIN3 (transcriptional regulator SIN3): involved in, IEA
- WHI2 (Whi2p): involved in, IMP (happens during response to hydrogen peroxide; happens during response to heat; happens during response to salt stress) PMID:12090248

Further genes annotated to more specific terms (100):
- SDS3 (Sds3p)
- CTK2 (Ctk2p)
- HEK2 (Hek2p)
- EDC2 (Edc2p)
- SAP30 (Sap30p)
- MER1 (Mer1p)
- WHI3 (mRNA-binding protein WHI3)
- YPR096C (uncharacterized protein)
- CTK3 (Ctk3p)
- HPM1 (protein-histidine N-methyltransferase)
- HBS1 (ribosome dissociation factor GTPase HBS1)
- SOV1 (Sov1p)
- SSU72 (RNA polymerase II subunit A C-terminal domain phosphatase)
- TRL1 (tRNA ligase)
- PUF3 (mRNA-binding protein PUF3)
- RXT2 (Rxt2p)
- EDC1 (Edc1p)
- CTI6 (Cti6p)
- NAM8 (Nam8p)
- VPS27 (ESCRT-0 subunit protein VPS27)
- ELF1 (Elf1p)
- SES1 (serine--tRNA ligase SES1)
- CTK1 (cyclin-dependent serine/threonine protein kinase CTK1)
- PBP1 (Pbp1p)
- MKT1 (Mkt1p)
- MDM38 (ribosome-binding protein MDM38)
- RMD9 (Rmd9p)
- SWR1 (chromatin-remodeling protein SWR1)
- RPS9B (40S ribosomal protein uS4 RPS9B)
- HOS2 (histone deacetylase HOS2)
- NAB2 (mRNA-binding protein NAB2)
- RPB4 (DNA-directed RNA polymerase II subunit RPB4)
- FUN30 (DNA-dependent ATPase FUN30)
- GCN1 (Gcn1p)
- GCN2 (serine/threonine-protein kinase GCN2)
- SFM1 (protein-arginine N-methyltransferase SFM1)
- EFT2 (elongation factor 2)
- SLF1 (Slf1p)
- MSS51 (Mss51p)
- SPT6 (chromatin-remodeling histone chaperone SPT6)
- SNF2 (SWI/SNF catalytic subunit SNF2)
- PET309 (Pet309p)
- CBS1 (Cbs1p)
- CAF20 (Caf20p)
- RKM5 (S-adenosylmethionine-dependent methyltransferase)
- SRO9 (Sro9p)
- NAB6 (Nab6p)
- SWD3 (Swd3p)
- PET111 (Pet111p)
- YTA6 (putative AAA family ATPase YTA6)
- PET122 (Pet122p)
- EFT1 (elongation factor 2)
- DST1 (transcription elongation factor DST1)
- CWC2 (active spliceosome conformation promoter CWC2)
- TUB4 (gamma-tubulin)
- CBS2 (Cbs2p)
- SPT16 (chromatin-remodeling protein SPT16)
- PSD1 (phosphatidylserine decarboxylase 1)
- RPD3 (histone deacetylase RPD3)
- WTM1 (transcriptional modulator)
- RPL5 (60S ribosomal protein uL18 RPL5)
- NEW1 (New1p)
- SET3 (histone-binding protein SET3)
- RPS2 (40S ribosomal protein uS5 RPS2)
- MRX10 (Mrx10p)
- PFK2 (6-phosphofructokinase subunit beta)
- FKH2 (forkhead family transcription factor FKH2)
- DPC29 (post-initiation translation factor DPC29)
- IGO2 (phosphatase regulator)
- MGA2 (Mga2p)
- MBA1 (Mba1p)
- RMT2 (protein-arginine N5-methyltransferase)
- ATP25 (Atp25p)
- DOT1 (histone methyltransferase DOT1)
- GIS2 (mRNA-binding translational activator GIS2)
- EFM2 (S-adenosylmethionine-dependent methyltransferase)
- ATP22 (Atp22p)
- GCN3 (translation initiation factor eIF2B subunit alpha)
- BDF2 (Bdf2p)
- HSE1 (ESCRT-0 subunit protein HSE1)
- PHO23 (Pho23p)
- CBP3 (Cbp3p)
- YTA7 (chromatin segregase YTA7)
- PET54 (Pet54p)
- DHH1 (DExD/H-box ATP-dependent RNA helicase DHH1)
- RPB7 (DNA-directed RNA polymerase II subunit RPB7)
- DEP1 (Rpd3L histone deacetylase complex subunit DEP1)
- MDG1 (Mdg1p)
- UPF3 (Upf3p)
- IGO1 (phosphatase regulator)
- BDF1 (chromatin-binding protein BDF1)
- WTM2 (transcriptional modulator)
- CBP6 (Cbp6p)
- GCN20 (putative AAA family ATPase GCN20)
- GCD11 (translation initiation factor eIF2 subunit gamma)
- CBT1 (Cbt1p)
- PET494 (Pet494p)
- DOM34 (ribosome dissociation factor DOM34)
- GUF1 (GTPase GUF1)
- HUB1 (ubiquitin-like protein HUB1)
